# PMC8137146-elife-67305-supp4.xlsx-Z4 mRNA Up noRT-gene log2FC

Organism: Homo sapiens
Source: Enrichr library Rummagene signatures
Set type: gene sets mined from supplementary tables of open-access papers
Resource: https://rummagene.com/

Labelled up (383):
KCTD15, MC1R, LAMA2, LYRM1, USP43, PLB1, AXL, YWHAH, BTK, TMX4, MAMDC2, ZBTB37, ADGRG7, CCDC146, NUDT15, FUCA1, PPM1K, ZNF8, ALDH1A2, CDK19, DMRTA1, NWD1, CORIN, PPP1R1B, TNNC1,
PHLDA1, SNRNP27, USP46, SKIL, DLG4, CHML, FGF19, FBXL13, TRIM6, SYNC, LRRC49, PSPH, LEPROT, SORBS1, TMEM236, UBL7, SLC2A3, SYTL3, RTBDN, CAPN3, PDGFRB, TRPV2, TLN1, OSCAR, NT5E,
CRY1, TMTC1, FCGBP, TGFB1, GANC, SIAE, SOCS5, FAT4, TGFB2, MX1, CAPN8, WFDC3, MGAM, TEX36, CLIC4, LGR6, MYLK4, TNFRSF10C, INHBE, RBP1, BCAR3, GPR155, MSX1, PAQR5, BFSP1,
KCNJ5, ZBTB44, ATP11C, DNAH12, ENC1, THAP2, SHC4, YOD1, FRMD3, SOCS2, CLDN2, ACBD7, TNFAIP8, ENO3, ATXN1, DCLK1, RHPN2P1, DSP, ICMT, LONRF2, NDC1, CDH23, DCAF4, UHMK1, ALG10,
TMEM217, ITGB5, ACSM3, GNAL, TMEM253, BTG1, PLAC1, TP53INP1, SHC3, TMEM200A, ANKRD34A, EDAR, RAB34, TYSND1, RFESD, INTS6, MCFD2, CASTOR2, STX1B, SLC10A5, MFSD11, ZAR1L, MTHFR, TOB1, RASGRP3,
TP53INP2, TMEM17, COL24A1, NOS1, VIM, POGLUT3, NFIB, ZBTB20, PADI1, B3GALT9, NAGLU, PRICKLE1, MICAL2, ATP8B3, ACTBL2, GPX8, PALM2AKAP2, COL1A1, NOTCH4, CATSPERE, FBXO32, SLC16A10, WNT2B, MRAS, FAT2,
TGFBR1, CLDN6, SRRM4, COL28A1, LRRC20, CD22, AMOT, ADCK2, NREP, SIX4, PRDM7, TNFRSF10B, STEAP3, COL13A1, DYRK2, SPOCK2, MTTP, CHRNB1, VTI1A, CD200R1, MYOM1, GPR83, EFNA5, ZNF185, ITGA11,
SMIM13, NUAK1, ADTRP, S100A2, NFE2L3, PFKFB1, CPLX2, ATP1B1, CRABP2, CCN2, TRMT10A, NPC2, WNT16, LRRC25, MAP4K1, GLI2, KLF9, PINLYP, HOXB9, AVIL, HESX1, NOX3, DISC1, FAM171B, TMEM87B,
ADAM32, RPS6KA5, MRC1, RELL1, SLC30A1, KLHL32, PIGV, ALG10B, MMRN2, TGM4, CYP26B1, PPP1R10, LYVE1, MTNR1A, TRABD2B, ERMP1, ZHX3, SNX31, SMAD6, CASTOR3P, CD96, ZMAT1, TNFRSF10D, SLC2A14, NOS1AP,
AK9, SAMD13, DCAF4L2, DDB2, GRIN2B, MYO16, ZNF697, GNAT2, PELI2, RHPN2, TBC1D4, B3GALT5, ST3GAL1, MYH15, NCEH1, SGTB, PPM1M, LHX4, IGFBP6, CRPPA, TNFRSF10A, CCDC3, LMO7, AMPD3, NEK10,
BRICD5, FBN1, CREBRF, MRGPRF, BMF, PTPN14, XDH, PAIP2B, ZC3H6, MAP3K12, YES1, F3, GLCCI1, PHYHIP, C1S, SEC14L5, BMPR1B, HOXA7, VXN, STRA6, SH3PXD2A, SCHIP1, PLEKHS1, ANK1, ZBTB10,
KLF12, UST, CHD3, GRM5, RHOQ, SLC7A7, PDGFC, GAS7, PRDM9, SLC2A12, MTPN, GDF9, ARTN, OSGIN2, APOL6, VWF, BACH2, ZNF704, ALPK2, LCN2, ANO2, SLC6A20, RPS6KL1, HMMR, HOXA3,
MCAM, LIFR, MDGA1, TLCD4, SARM1, CD200R1L, TBC1D9, BTD, ALG14, CPVL, PRSS27, ETV4, MMP20, ARMC12, CAMK1D, BCL11B, OLFML2A, GPC4, NRCAM, CHST11, GLO1, SCAMP1, LTBP2, SCN11A, HDAC5,
SOCS3, IKBIP, MTMR11, ELMO1, SKIDA1, CFAP54, DUSP28, TIMP2, CREB3L4, RAD51AP2, DUSP19, SNX30, PLEKHG4, ZKSCAN2, ODAD1, DCST2, GALNT6, KCTD16, HEY1, VEZF1, HEG1, PEX12, MX2, FN1, PJVK,
ACVR1C, ASAP2, AOC3, STPG2, IPCEF1, TMEM269, HOXB7, SCARA3, TBPL2, NAV2, SOX6, SYNE3, INHBC, DDIT3, DUSP16, DUSP6, DCAF4L1, GPSM3, KLHL24, FAM117B, SLC1A4, YPEL2, LTBP1, CBLN3, WNT3,
SPX, UNC5CL, DENND3, BTLA, PRRT1, TMEM217B, TARBP2, SLC7A11

Study: PMC8137146
